# I-kappaB/NF-kappaB complex

Organism: Mus musculus
Source: Gene Ontology annotations
Aspect: cellular component
Evidence codes: IEA electronic annotation; ISO sequence orthology

A protein complex containing an inhibitory-kappaB (I-kappaB/IKB) protein and one or more copies of an NF-kappaB protein. In the resting state, NF-kappaB dimers are bound to I-kappaB proteins, sequestering NF-kappaB in the cytoplasm.

Genes annotated directly (2):
- Nfkb1 (nuclear factor of kappa light polypeptide gene enhancer in B cells 1, p105): part of, IEA; ISO
- Nfkbia (nuclear factor of kappa light polypeptide gene enhancer in B cells inhibitor, alpha): part of, IEA; ISO

Further genes annotated to more specific terms (2):
Nfkb2 Bcl3

Identifier: GO:0033256
Parent terms: is a intracellular protein-containing complex
Child terms with annotated genes: Bcl3/NF-kappaB2 complex (2)
